Phenotypes WormBase 2018
Organism: Caenorhabditis elegans
Source: WormEnrichr
Each entry lists genes associated with a phenotype.

cord commissures variant WBPhenotype:0000014: unc-64, srf-4, srf-8, srf-9, coq-1
pathogen adherence variant WBPhenotype:0001415: bus-16, bus-18, srf-5, bus-10, bus-12, bus-3, ptr-15
organism homeostasis metabolism variant WBPhenotype:0000577: F56A4.3, mig-22, tph-1, alh-1, alh-10, ulp-4, gst-10, ZK1290.18
commissure variant WBPhenotype:0001226: unc-34, unc-68, unc-69, unc-40, unc-73, hmr-1, unc-62, unc-71
two fold arrest WBPhenotype:0000494: dlg-1, eps-8, unc-45, vab-19, rsp-3, let-805, unc-52, nhr-60
fainter WBPhenotype:0001592: unc-64, unc-108, unc-79, unc-80, nlf-1
DNA synthesis variant WBPhenotype:0000433: cdt-1, cul-4, unc-85, dlc-1, lig-1
posterior body dumpy WBPhenotype:0001328: skr-8, skr-9, skr-10, unc-105, skr-7
gonad sheath contraction rate reduced WBPhenotype:0001200: plc-3, let-23, vav-1, itr-1, gdi-1, vab-1, plc-1
endosome morphology variant WBPhenotype:0002090: rab-10, ehbp-1, vha-5, sorf-2, tat-1, sorf-1
cell acidification defective WBPhenotype:0001394: chc-1, vps-39, W03C9.5, vha-8, ced-1, rab-7, apb-1, rab-5
hydroxyurea hypersensitive WBPhenotype:0001879: mcm-5, mcm-6, anr-7, ubxn-3, dvc-1, mcm-7, F48A11.7
embryonic cell morphology variant WBPhenotype:0000770: ints-6, rsf-1, ify-1, hmr-1, Y52B11A.11
protein ubiquitination variant WBPhenotype:0001865: fcd-2, aip-1, fnci-1, fah-1, ubql-1, ubxn-4, fncm-1, skn-1
golgi apparatus morphology variant WBPhenotype:0002096: F49C12.12, ifo-1, hpo-34, sql-1, F25H2.4, tfg-1, lpin-1
increased pathogen accumulation WBPhenotype:0002159: lbp-7, bec-1, drd-50, lec-11, atfs-1, dnj-11
feeding reduced WBPhenotype:0002241: numr-1, abu-7, abu-6, abu-8, abu-15
embryo small WBPhenotype:0000484: fog-1, larp-1, rack-1, rme-2, ooc-5
chromosome condensation failure WBPhenotype:0001362: dss-1, capg-2, air-1, brc-2, rad-51
Fluorouracil resistant WBPhenotype:0001649: Y56A3A.30, ung-1, umps-1, C29F7.3, upp-1, fbn-1
ATP levels increased WBPhenotype:0002264: daf-2, phb-2, phb-1, ucp-4, clk-6
centrosome pair and associated pronuclear rotation variant WBPhenotype:0000766: dhc-1, nud-1, tbb-2, dnc-2, zyg-9
maternal pronucleus indistinct early emb WBPhenotype:0001161: klp-10, ran-1, vrk-1, klp-18, K08E5.4, cin-4, npp-9, top-2
embryo delayed at pronuclear contact early emb WBPhenotype:0001186: npl-4.1, rnr-1, C40H5.8, npl-4.2, hpo-41, rpn-3
reproductive system physiology variant WBPhenotype:0000613: hlh-17, elo-2, cku-80, hlh-32, hlh-31
dauer body morphology variant WBPhenotype:0001545: atg-7, cut-5, bec-1, atg-18, let-70, unc-51, cut-1, lgg-1
cell cycle timing defective early emb WBPhenotype:0001115: atl-1, wrn-1, cdc-25.1, cyb-3, chk-1, K06A5.2, cel-1
nucleus defective early emb WBPhenotype:0001138: npp-19, air-1, dnc-1, dnc-2, npp-8, npp-12, mel-28
reproductive system morphology variant WBPhenotype:0000605: W05B2.3, let-413, cki-1, pab-1, atx-2, gck-1, tln-1, D2045.5
cytoplasmic dynamics defective early emb WBPhenotype:0001079: cdc-25.1, sep-1, emb-8, K06A5.2, pbs-2
anterior pharynx variant WBPhenotype:0000115: hop-1, cbs-1, aph-1, tbx-2, ubc-9
unfolded protein accumulation WBPhenotype:0001486: ero-1, apy-1, sel-1, cup-2, dnj-7
mRNA export variant WBPhenotype:0001568: uaf-2, uaf-1, nxf-1, hel-1, nxt-1, Y82E9BR.2
male tail curling serotonin resistant WBPhenotype:0001624: denn-4, K01G12.4, R05A10.10, ser-4, dop-5
dauer induction variant WBPhenotype:0001539: ist-1, daf-16, cep-1, aap-1, ftt-2
cell proliferation reduced WBPhenotype:0000173: bed-3, cdc-25.1, pop-1, top-1, let-363
meiotic spindle defective WBPhenotype:0001868: hcp-1, hcp-2, unc-116, cal-6, klp-19, cls-2, cmd-1, aspm-1
meiotic spindle rotation defective WBPhenotype:0001870: unc-116, cal-6, lin-5, cmd-1, aspm-1
meiotic sister chromatid segregation variant WBPhenotype:0001898: scc-2, htp-3, coh-3, htp-1, rad-51, rec-8
reduced levels of reduced glutathione WBPhenotype:0001900: par-5, M117.3, daf-16, sir-2.1, ftt-2, frh-1
